Organism: Homo sapiens
Source: Alliance of Genome Resources disease annotations
Evidence codes: IEA electronic annotation

Associated genes (1):
- TFAM (transcription factor A, mitochondrial): implicated via orthology, IEA based on Tfam (Mmu)

Disease: Kearns-Sayre syndrome
A chronic progressive external ophthalmoplegia characterized by progressive external ophthalmoplegia, pigmentary retinopathy, and one or more of heart block, cerebellar ataxia, or a cerebrospinal fluid protein level above 100 mg/dl, that has material basis in deletion of mitochondrial DNA. Onset is before 20 years of age.
Identifier: DOID:12934
Synonyms: chronic progressive external ophthalmoplegia with myopathy; CPEO with myopathies; CPEO with myopathy; CPEO with ragged-red fibers; Kearn Sayre Mitochondrial Cytopathy; Kearns-Sayre Mitochondrial Cytopathy
Parent terms: is a cardiomyopathy; is a retinitis pigmentosa; is a chronic progressive external ophthalmoplegia; is a syndrome; is a Mitochondrial Cytopathy
